Pseudaspius hakonensis: curated Gene Ontology annotations
Source: UniProt-GOA
Evidence codes: ISS sequence or structural similarity

cytoplasm (cellular component, GO:0005737)
- ca2 (Carbonic anhydrase 2): located in, ISS

plasma membrane (cellular component, GO:0005886)
- ca2: located in, ISS

carbonate dehydratase activity (molecular function, GO:0004089)
- ca2: enables, ISS
